Transcription factor: ARID3C (AT-rich interaction domain 3C)
Species: Homo sapiens
Database: ChEA3 tissue library, skin
Content: genes co-expressed with the factor in samples of this tissue

Co-expressed genes (300):
ZNF653 ZNF205 TSSK6 CDK16 NFKBIL1 TMED9 APH1A GTF2H4 AAMP DDRGK1 FKBP8 GSK3A HSF1 STRN4 SF3A2 KLC2 ZNF777 MLF2 RBM42 HSD17B1P1 STX5 GNB2 DOHH TRABD RBCK1
COPE MAF1 SGTA KCTD17 ZMYND19 CIZ1 SENP3 RAB35 RPS2P5 RALY ERF SLC2A4RG RAB5C PPDPF INO80E STUB1 LRRC73 RNF167 TNFRSF12A TMEM259 EMD U2AF2 GDI1 RHOT2 TRAF7
SLC52A2 LSM14B TMUB1 SCAF1 CHMP1A CDC34 ATXN7L3 HIRA KLF16 NELFB GTPBP6 CALM3 HCG4P3 ADRM1 CTDNEP1 PRR22 RAB1B PACSIN3 TMEM129 PRKCSH YKT6 DVL1 ZDHHC18 TSSK5P CNOT3
RHBDL1 NDOR1 IRAK1 MTA2 SHMT2 SCRIB LL0XNC01-240C2.1 CHTF8 ARHGDIA CLPTM1L MADCAM1 ATXN2L GMEB2 CCDC61 PFN1 GNL1 MAP2K2 TPD52L2 UBE2M ECI1 ZNF787 ELK1 SMARCB1 STARD3 AKT1S1
DCAF15 PES1 TMEM250 RFNG ZNF598 ZNF524 PTMS HOMER3 PPP1R14B B4GALT2 CDC42EP1 SIGMAR1 GIPC1 SLC75A1 SHKBP1 MTA1 BAG6 ATF4 LEMD2 KCTD5 HSFX1 RPS6KA4 GFER TMEM184B BSG
DGKZ FBXL6 FZR1 PSMD3 RXRB ABHD16B GANAB PRPF19 SLC3A2 DLST OPLAH ENTPD2 ARF5 ZBTB22 MAPKAPK2 H1-10 AC006449.1 AC006449.2 DNAL4 MID1IP1 UBALD1 RPS16 ERICH2 PRKACA CRTC2
ATN1 OTUD5 PLXNB2 ARL6IP4 PPP4C CLPTM1 MGAT4B RELL2 ADAM15 SCYL1 SLC1A5 BTBD2 TELO2 ATAD3A BAX SAMD1 FLII CSNK1G2 AXIN1 FAU MRPL4 PAQR4 TLE5 FBXO2 PORCN
CCDC86 HDGF RELA TBL3 ACRBP LONP1 PRRC2A GUCA1B CD2BP2 PYGO2 TP53I13 EPS8L2 EEF2 DDX54 AARS1 REEP4 MSLN GAA P4HB MRPS34 FSTL3 RNF126 ABHD8 SLC38A5 VPS37C
SZRD1 IZUMO4 WIZ MOGS ZBTB45 ZNF865 WDTC1 RAD23A HGS MRPL12 CHMP4B CCHCR1 LMF2 ARRDC1 PI4K2A SLC25A6 PPP5C ZC3H3 SBF1 MAP7D1 MICALL1 CDH24 RIC8A UPF1 RPL28
PPP2R5B TRIB3 NSMF BAHD1 UBAP1 MANF GPC1 UBE2J2 CCDC124 ADAT3 WDR18 RASSF7 KHSRP TAB1 MED25 REXO1 TRIP10 PFDN6 AUP1 SNAPC2 GRINA SREBF2 POLDIP2 CTU2 PWWP2B
XAB2 STK11 INPPL1 LLGL1 DRAP1 TSEN34 FBRS LMAN2 CASKIN2 CNOT12 RPL8 CORO1B CHLSN ISOC2 MBD3 EVI5L CD151 SYVN1 ZNF282 SSH3 AC005943.2 CCNO MAZ CCDC116 SLC25A39
PTPA SDHAF1 NEURL4 CTD-2575K13.6 DGCR2 NUCB1 SIRT6 SPATA25 RNF151 PFKL TMEM102 FBXL19 TAGLN2 GRN H1-0 ZNF837 CARM1 TSR3 CXXC1 AC018755.16 MZT2B ISY1-RAB43 KLHL17 ARL4D ARL8A
